# kidney disease

Organism: Mus musculus
Source: Alliance of Genome Resources disease annotations
Further genes annotated only to more specific terms: 895
Evidence codes: IEA electronic annotation; TAS traceable author statement

A urinary system disease that is located in the kidney.

Associated genes (411):
- Abcc3: marker via orthology, IEA based on Abcc3 (Rno)
- Ace: implicated via orthology, IEA based on ACE (Hsa); IEA based on ACE (Hsa), Ace (Rno)
- Ace2 (angiotensin converting enzyme 2): implicated via orthology, IEA based on ACE2 (Hsa)
- Actn1: marker via orthology, IEA based on ACTN1 (Hsa)
- Acvr1: marker via orthology, IEA based on Acvr1 (Rno)
- Adipoq: marker via orthology, IEA based on ADIPOQ (Hsa)
- Adora1: implicated via orthology, IEA based on Adora1 (Rno)
- Adra2b: implicated via orthology, IEA based on ADRA2B (Hsa)
- Adrb2: implicated via orthology, IEA based on Adrb2 (Rno)
- Adrb3: implicated via orthology, IEA based on ADRB3 (Hsa)
- Ager: marker via orthology, IEA based on AGER (Hsa), Ager (Rno) | implicated via orthology, IEA based on AGER (Hsa)
- Agt: implicated via orthology, IEA based on AGT (Hsa)
- Agtr1a: implicated via orthology, IEA based on AGTR1 (Hsa), Agtr1a (Rno)
- Agtr1b: implicated via orthology, IEA based on AGTR1 (Hsa)
- Agtr2: marker via orthology, IEA based on Agtr2 (Rno)
- Agxt (alanine-glyoxylate aminotransferase): implicated via orthology, IEA based on AGXT (Hsa)
- Ahr: implicated via orthology, IEA based on Ahr (Rno)
- Ahsg: marker via orthology, IEA based on AHSG (Hsa)
- Akr1b1: implicated via orthology, IEA based on AKR1B1 (Hsa) | marker via orthology, IEA based on AKR1B1 (Hsa)
- Akt1: marker via orthology, IEA based on AKT1 (Hsa)
- Alb (albumin): marker via orthology, IEA based on ALB (Hsa), Alb (Rno)
- Alox5: marker via orthology, IEA based on Alox5 (Rno)
- Alox5ap: implicated via orthology, IEA based on ALOX5AP (Hsa) | marker via orthology, IEA based on Alox5ap (Rno)
- Amn: implicated via orthology, IEA based on Amnionless (Dme)
- Apaf1: implicated via orthology, IEA based on Apaf1 (Rno)
- Apoa1: marker via orthology, IEA based on APOA1 (Hsa)
- Apoa2: marker via orthology, IEA based on APOA2 (Hsa)
- Apob: marker via orthology, IEA based on APOB (Hsa)
- Apoc1: marker via orthology, IEA based on APOC1 (Hsa)
- Apoc3 (apolipoprotein C-III): implicated via orthology, IEA based on APOC3 (Hsa)
- Apoe: implicated via orthology, IEA based on APOE (Hsa)
- Apoh: marker via orthology, IEA based on APOH (Hsa)
- Apol10a: implicated via orthology, IEA based on apol1 (Dre)
- Apol10b: implicated via orthology, IEA based on apol1 (Dre)
- Apol11a (apolipoprotein L 11a): implicated via orthology, IEA based on apol1 (Dre)
- Apol11b: implicated via orthology, IEA based on apol1 (Dre)
- Apol6: implicated via orthology, IEA based on apol1 (Dre)
- Apol7a: implicated via orthology, IEA based on apol1 (Dre)
- Apol7b: implicated via orthology, IEA based on apol1 (Dre)
- Apol7c: implicated via orthology, IEA based on apol1 (Dre)
- Apol7e: implicated via orthology, IEA based on apol1 (Dre)
- Apol8: implicated via orthology, IEA based on apol1 (Dre)
- Apol9a: implicated via orthology, IEA based on apol1 (Dre)
- Apol9b: implicated via orthology, IEA based on apol1 (Dre)
- Apold1: implicated via orthology, IEA based on apol1 (Dre)
- Aqp2: marker via orthology, IEA based on AQP2 (Hsa)
- Arid1b: marker via orthology, IEA based on ARID1B (Hsa)
- Atp5f1b: implicated via orthology, IEA based on Atp5f1b (Rno)
- Azin1: marker via orthology, IEA based on Azin1 (Rno)
- Bdnf: implicated via orthology, IEA based on Bdnf (Rno)
- Becn1 (beclin 1, autophagy related): marker via orthology, IEA based on Becn1 (Rno)
- Bglap (bone gamma carboxyglutamate protein): marker via orthology, IEA based on BGLAP (Hsa)
- Bglap2: marker via orthology, IEA based on BGLAP (Hsa)
- Bglap3: marker via orthology, IEA based on BGLAP (Hsa)
- Birc5: marker via orthology, IEA based on BIRC5 (Hsa)
- Bmp7: marker via orthology, IEA based on Bmp7 (Rno)
- C3 (complement component 3): marker via orthology, IEA based on C3 (Rno)
- Cacna1g (calcium channel, voltage-dependent, T type, alpha 1G subunit): marker via orthology, IEA based on Cacna1g (Rno)
- Cacna1s: marker via orthology, IEA based on Cacna1s (Rno)
- Camk2a: marker via orthology, IEA based on Camk2a (Rno)
- Capn10: marker via orthology, IEA based on Capn10 (Rno)
- Casp12: marker via orthology, IEA based on Casp12 (Rno)
- Casp3: marker via orthology, IEA based on Casp3 (Rno)
- Casp7: marker via orthology, IEA based on Casp7 (Rno)
- Casp8: marker via orthology, IEA based on Casp8 (Rno)
- Casp9: marker via orthology, IEA based on Casp9 (Rno)
- Cat: implicated via orthology, IEA based on Cat (Rno)
- Cav1: marker via orthology, IEA based on CAV1 (Hsa)
- Ccl11: marker via orthology, IEA based on CCL11 (Hsa)
- Ccl12: marker via orthology, IEA based on CCL2 (Hsa)
- Ccl2: marker via orthology, IEA based on CCL2 (Hsa) | implicated via orthology, IEA based on Ccl2 (Rno)
- Ccl20: marker via orthology, IEA based on Ccl20 (Rno)
- Ccl5: implicated via orthology, IEA based on CCL5 (Hsa); IEA based on Ccl5 (Rno) | marker via orthology, IEA based on CCL5 (Hsa), Ccl5 (Rno)
- Ccn2: marker via orthology, IEA based on Ccn2 (Rno)
- Ccne1: marker via orthology, IEA based on Ccne1 (Rno)
- Ccr2: implicated via orthology, IEA based on CCR2 (Hsa)
- Ccr5: implicated via orthology, IEA based on CCR5 (Hsa)
- Cd247: implicated via orthology, IEA based on Cd247 (Rno)
- Cd36 (CD36 molecule): marker via orthology, IEA based on Cd36 (Rno)
- Cd38: implicated via orthology, IEA based on CD38 (Hsa), Cd38 (Rno)
- Cd40lg: marker via orthology, IEA based on CD40LG (Hsa)
- Cdc42 (cell division cycle 42): implicated via orthology, IEA based on Cdc42 (Dme)
- Cdkn1b: marker via orthology, IEA based on Cdkn1b (Rno)
- Cdkn2a: implicated via orthology, IEA based on CDKN2A (Hsa)
- Cdkn2b: implicated via orthology, IEA based on CDKN2A (Hsa)
- Cep290 (centrosomal protein 290): implicated via orthology, IEA based on CEP290 (Hsa)
- Cfh: implicated via orthology, IEA based on CFH (Hsa)
- Cfhr4: implicated via orthology, IEA based on CFH (Hsa)
- Cfl1: marker via orthology, IEA based on Cfl1 (Rno)
- Chek2: marker via orthology, IEA based on Chek2 (Rno)
- Clu: marker via orthology, IEA based on Clu (Rno)
- Cndp1: implicated via orthology, IEA based on CNDP1 (Hsa)
- Col1a1 (collagen, type I, alpha 1): marker via orthology, IEA based on Col1a1 (Rno)
- Col1a2: marker via orthology, IEA based on COL1A2 (Hsa)
- Col4a1: implicated, TAS (Col4a1<tm1.1Ics>) PMID:26260163
- Col6a3: marker via orthology, IEA based on COL6A3 (Hsa)
- Cpb2: marker via orthology, IEA based on CPB2 (Hsa) | implicated via orthology, IEA based on CPB2 (Hsa)
- Creb1: marker via orthology, IEA based on Creb1 (Rno)
- Crp (C-reactive protein, pentraxin-related): marker via orthology, IEA based on CRP (Hsa) | implicated via orthology, IEA based on CRP (Hsa)
- Csf1r (colony stimulating factor 1 receptor): marker via orthology, IEA based on Csf1r (Rno)
- Cst3: marker via orthology, IEA based on CST3 (Hsa); IEA based on CST3 (Hsa), Cst3 (Rno)
- Ctla4: implicated via orthology, IEA based on CTLA4 (Hsa) | marker via orthology, IEA based on CTLA4 (Hsa)
- Cubn (cubilin): marker via orthology, IEA based on Cubn (Rno) | implicated via orthology, IEA based on Cubn (Dme)
- Cxcl10: marker via orthology, IEA based on CXCL10 (Hsa)
- Cyba (cytochrome b-245, alpha polypeptide): implicated via orthology, IEA based on CYBA (Hsa)
- Cygb: marker via orthology, IEA based on Cygb (Rno)
- Cyp11b1: implicated via orthology, IEA based on CYP11B2 (Hsa)
- Cyp11b2: implicated via orthology, IEA based on CYP11B2 (Hsa)
- Cyp19a1 (cytochrome P450, family 19, subfamily a, polypeptide 1): implicated via orthology, IEA based on Cyp19a1 (Rno)
- Cyp24a1: marker via orthology, IEA based on Cyp24a1 (Rno)
- Cyp27b1: marker via orthology, IEA based on Cyp27b1 (Rno)
- Cyp2j11: implicated via orthology, IEA based on CYP2J2 (Hsa)
- Cyp2j12: implicated via orthology, IEA based on CYP2J2 (Hsa)
- Cyp2j13: implicated via orthology, IEA based on CYP2J2 (Hsa)
- Cyp2j5: implicated via orthology, IEA based on CYP2J2 (Hsa)
- Cyp2j6: implicated via orthology, IEA based on CYP2J2 (Hsa)
- Cyp2j7: implicated via orthology, IEA based on CYP2J2 (Hsa)
- Cyp2j8: implicated via orthology, IEA based on CYP2J2 (Hsa)
- Cyp2j9: implicated via orthology, IEA based on CYP2J2 (Hsa)
- Dcn: marker via orthology, IEA based on DCN (Hsa)
- Dkk1: implicated via orthology, IEA based on Dkk1 (Rno)
- Dlg1: implicated via orthology, IEA based on dlg1 (Dme)
- Dlg2: implicated via orthology, IEA based on dlg1 (Dme)
- Dlg3 (discs large MAGUK scaffold protein 3): implicated via orthology, IEA based on dlg1 (Dme)
- Dlg4: implicated via orthology, IEA based on dlg1 (Dme)
- Edn1: marker via orthology, IEA based on EDN1 (Hsa)
- Ednra: implicated via orthology, IEA based on Ednra (Rno)
- Egf: marker via orthology, IEA based on EGF (Hsa)
- Egfbp2: implicated via orthology, IEA based on KLK1 (Hsa)
- Eng: marker via orthology, IEA based on ENG (Hsa)
- Eno2: marker via orthology, IEA based on ENO2 (Hsa)
- Enpp1: implicated via orthology, IEA based on ENPP1 (Hsa)
- Ep300: marker via orthology, IEA based on Ep300 (Rno)
- Epas1 (endothelial PAS domain protein 1): marker via orthology, IEA based on Epas1 (Rno)
- Epo: implicated via orthology, IEA based on EPO (Hsa)
- Erbb2: implicated via orthology, IEA based on ERBB2 (Hsa)
- Errfi1 (ERBB receptor feedback inhibitor 1): marker via orthology, IEA based on Errfi1 (Rno)
- Esr1: marker via orthology, IEA based on Esr1 (Rno) | implicated via orthology, IEA based on ESR1 (Hsa)
- Exoc3l2: implicated via orthology, IEA based on EXOC3L2 (Hsa)
- F2: marker via orthology, IEA based on F2 (Hsa)
- F3: marker via orthology, IEA based on F3 (Hsa)
- F7: marker via orthology, IEA based on F7 (Hsa)
- Fabp2: implicated via orthology, IEA based on FABP2 (Hsa)
- Fas: marker via orthology, IEA based on FAS (Hsa), Fas (Rno)
- Fasl (Fas ligand): marker via orthology, IEA based on FASLG (Hsa)
- Fgf2: marker via orthology, IEA based on FGF2 (Hsa)
- Fgf21: marker via orthology, IEA based on FGF21 (Hsa)
- Fgf23 (fibroblast growth factor 23): marker via orthology, IEA based on Fgf23 (Rno)
- Flt1 (FMS-like tyrosine kinase 1): marker via orthology, IEA based on FLT1 (Hsa)
- Fmod: marker via orthology, IEA based on FMOD (Hsa)
- Fn1: marker via orthology, IEA based on FN1 (Hsa), Fn1 (Rno)
- Frem1: implicated via orthology, IEA based on FREM1 (Hsa)
- Fto: implicated via orthology, IEA based on FTO (Hsa)
- Fuca1: marker via orthology, IEA based on FUCA1 (Hsa)
- G6pd2: marker via orthology, IEA based on G6pd (Rno)
- G6pdx: marker via orthology, IEA based on G6pd (Rno)
- Gatm: marker via orthology, IEA based on Gatm (Rno)
- Gc: marker via orthology, IEA based on Gc (Rno)
- Gfpt1 (glutamine fructose-6-phosphate transaminase 1): marker via orthology, IEA based on GFPT1 (Hsa)
- Gfpt2: implicated via orthology, IEA based on GFPT2 (Hsa)
- Ghr: marker via orthology, IEA based on Ghr (Rno)
- Gipr (gastric inhibitory polypeptide receptor): implicated via orthology, IEA based on GIPR (Hsa)
- Glo1: implicated via orthology, IEA based on GLO1 (Hsa)
- Gpx1: marker via orthology, IEA based on Gpx1 (Rno) | implicated via orthology, IEA based on GPX1 (Hsa)
- Gpx3: marker via orthology, IEA based on GPX3 (Hsa), Gpx3 (Rno)
- Grk2: marker via orthology, IEA based on Grk2 (Rno)
- Grk3: marker via orthology, IEA based on Grk3 (Rno)
- Grk4: marker via orthology, IEA based on Grk4 (Rno)
- Grk6: marker via orthology, IEA based on Grk6 (Rno)
- Gsk3b: implicated via orthology, IEA based on Gsk3b (Rno)
- Gsr: marker via orthology, IEA based on GSR (Hsa), Gsr (Rno)
- Gstm1: implicated via orthology, IEA based on GSTM1 (Hsa)
- Gstm2: implicated via orthology, IEA based on GSTM1 (Hsa)
- Gstm3: implicated via orthology, IEA based on GSTM1 (Hsa)
- Gstm6: implicated via orthology, IEA based on GSTM1 (Hsa)
- Gstt1: implicated via orthology, IEA based on GSTT1 (Hsa)
- H2-D1: marker via orthology, IEA based on HLA-B (Hsa)
- H2-DMa: marker via orthology, IEA based on HLA-DMA (Hsa)
- H2-DMb1: marker via orthology, IEA based on HLA-DMB (Hsa)
- H2-DMb2: marker via orthology, IEA based on HLA-DMB (Hsa)
- H2-Ea: marker via orthology, IEA based on HLA-DRA (Hsa)
- H2-K1: marker via orthology, IEA based on HLA-B (Hsa)
- H2-L: marker via orthology, IEA based on HLA-B (Hsa)
- H2-M10.1: marker via orthology, IEA based on HLA-B (Hsa)
- H2-M10.2: marker via orthology, IEA based on HLA-B (Hsa)
- H2-M10.4: marker via orthology, IEA based on HLA-B (Hsa)
- H2-M2 (histocompatibility 2, M region locus 2): marker via orthology, IEA based on HLA-B (Hsa)
- H2-M3: marker via orthology, IEA based on HLA-B (Hsa)
- H2-Q1 (histocompatibility 2, Q region locus 1): marker via orthology, IEA based on HLA-B (Hsa)
- H2-Q10: marker via orthology, IEA based on HLA-B (Hsa)
- H2-Q2: marker via orthology, IEA based on HLA-B (Hsa)
- H2-Q4: marker via orthology, IEA based on HLA-B (Hsa)
- H2-Q6 (histocompatibility 2, Q region locus 6): marker via orthology, IEA based on HLA-B (Hsa)
- H2-Q7: marker via orthology, IEA based on HLA-B (Hsa)
- H2-Q8: marker via orthology, IEA based on HLA-B (Hsa)
- H2-T23: marker via orthology, IEA based on HLA-B (Hsa)
- Has2: marker via orthology, IEA based on Has2 (Rno)
- Havcr1 (hepatitis A virus cellular receptor 1): marker via orthology, IEA based on HAVCR1 (Hsa), Havcr1 (Rno); IEA based on HAVCR1 (Hsa)
- Hc: marker via orthology, IEA based on C5 (Rno)
- Hdac2: marker via orthology, IEA based on HDAC2 (Hsa), Hdac2 (Rno)
- Hdac4: implicated via orthology, IEA based on Hdac4 (Rno) | marker via orthology, IEA based on HDAC4 (Hsa), Hdac4 (Rno)
- Hdac5: marker via orthology, IEA based on HDAC5 (Hsa), Hdac5 (Rno)
- Hfe: implicated via orthology, IEA based on HFE (Hsa)
- Hgf: implicated via orthology, IEA based on HGF (Hsa)
- Hif1a: marker via orthology, IEA based on Hif1a (Rno)
- Hmox1: marker via orthology, IEA based on Hmox1 (Rno)
- Hnf1a: marker via orthology, IEA based on Hnf1a (Rno)
- Hnf1b: implicated via orthology, IEA based on HNF1B (Hsa)
- Hnf4a: marker via orthology, IEA based on Hnf4a (Rno)
- Hp: marker via orthology, IEA based on HP (Hsa)
- Hsd11b1: implicated via orthology, IEA based on HSD11B1 (Hsa)
- Hspa1a: implicated via orthology, IEA based on HSPA1A (Hsa)
- Hspa1b: implicated via orthology, IEA based on HSPA1B (Hsa)
- Hspa5: marker via orthology, IEA based on Hspa5 (Rno)
- Hspa8 (heat shock protein family A (Hsp70) member 8): marker via orthology, IEA based on HSPA8 (Hsa)
- Hspb1: marker via orthology, IEA based on HSPB1 (Hsa), Hspb1 (Rno)
- Htr2a: implicated via orthology, IEA based on HTR2A (Hsa), Htr2a (Rno)
- Icam1: marker via orthology, IEA based on ICAM1 (Hsa) | implicated via orthology, IEA based on ICAM1 (Hsa), Icam1 (Rno)
- Ift56: implicated via orthology, IEA based on IFT56 (Hsa)
- Igf1: marker via orthology, IEA based on IGF1 (Hsa), Igf1 (Rno)
- Igf1r: marker via orthology, IEA based on Igf1r (Rno)
- Igf2: marker via orthology, IEA based on Igf2 (Rno) | implicated via orthology, IEA based on IGF2 (Hsa)
- Igfbp1: implicated via orthology, IEA based on IGFBP1 (Hsa)
- Il10: implicated via orthology, IEA based on IL10 (Hsa)
- Il1b (interleukin 1 beta): implicated via orthology, IEA based on Il1b (Rno)
- Il1rn: implicated via orthology, IEA based on IL1RN (Hsa)
- Il6: implicated via orthology, IEA based on IL6 (Hsa), Il6 (Rno); IEA based on IL6 (Hsa)
- Ins2: implicated via orthology, IEA based on Ins2 (Rno)
- Irs2: marker via orthology, IEA based on IRS2 (Hsa)
- Itga2: implicated via orthology, IEA based on ITGA2 (Hsa)
- Itgb2: marker via orthology, IEA based on ITGB2 (Hsa)
- Itgb2l: marker via orthology, IEA based on ITGB2 (Hsa)
- Itpr1: marker via orthology, IEA based on Itpr1 (Rno)
- Jak2: implicated via orthology, IEA based on Jak2 (Rno)
- Keap1: implicated via orthology, IEA based on Keap1 (Rno)
- Kirrel1: implicated via orthology, IEA based on kirre (Dme)
- Kirrel2: implicated via orthology, IEA based on kirre (Dme)
- Kirrel3: implicated via orthology, IEA based on kirre (Dme)
- Kl: implicated via orthology, IEA based on klo-1 (Cel), klo-2 (Cel) | marker via orthology, IEA based on Kl (Rno)
- Klb: implicated via orthology, IEA based on klo-1 (Cel), klo-2 (Cel)
- Klk1: implicated via orthology, IEA based on KLK1 (Hsa)
- Klk1b1: implicated via orthology, IEA based on KLK1 (Hsa)
- Klk1b11: implicated via orthology, IEA based on KLK1 (Hsa)
- Klk1b16: implicated via orthology, IEA based on KLK1 (Hsa)
- Klk1b21 (kallikrein 1-related peptidase b21): implicated via orthology, IEA based on KLK1 (Hsa)
- Klk1b22: implicated via orthology, IEA based on KLK1 (Hsa)
- Klk1b24: implicated via orthology, IEA based on KLK1 (Hsa)
- Klk1b26: implicated via orthology, IEA based on KLK1 (Hsa)
- Klk1b27: implicated via orthology, IEA based on KLK1 (Hsa)
- Klk1b3: implicated via orthology, IEA based on KLK1 (Hsa)
- Klk1b4: implicated via orthology, IEA based on KLK1 (Hsa)
- Klk1b5: implicated via orthology, IEA based on KLK1 (Hsa)
- Klk1b8: implicated via orthology, IEA based on KLK1 (Hsa)
- Klk1b9: implicated via orthology, IEA based on KLK1 (Hsa)
- Klkb1: marker via orthology, IEA based on KLKB1 (Hsa)
- Kng1: implicated via orthology, IEA based on KNG1 (Hsa)
- Kng2: implicated via orthology, IEA based on KNG1 (Hsa)
- Kras (Kras proto-oncogene, GTPase): implicated via orthology, IEA based on Kras (Rno)
- Lamb2: marker via orthology, IEA based on Lamb2 (Rno)
- Lck: implicated via orthology, IEA based on Src64B (Dme)
- Lcn2: marker via orthology, IEA based on LCN2 (Hsa); IEA based on LCN2 (Hsa), Lcn2 (Rno)
- Lct: implicated via orthology, IEA based on klo-1 (Cel), klo-2 (Cel)
- Lctl: implicated via orthology, IEA based on klo-2 (Cel)
- Lepr: implicated via orthology, IEA based on Lepr (Rno)
- Lipc: implicated via orthology, IEA based on LIPC (Hsa)
- Lmna (lamin A): implicated via orthology, IEA based on LMNA (Hsa)
- Lnpep: marker via orthology, IEA based on LNPEP (Hsa)
- Lpl: implicated via orthology, IEA based on LPL (Hsa)
- Lta: implicated via orthology, IEA based on LTA (Hsa)
- Ltc4s: marker via orthology, IEA based on Ltc4s (Rno)
- Mapk1: marker via orthology, IEA based on MAPK1 (Hsa)
- Met: implicated via orthology, IEA based on MET (Hsa)
- Mfn2: marker via orthology, IEA based on Mfn2 (Rno)
- mgb: implicated, TAS (mgb) PMID:24023768
- Mif: marker via orthology, IEA based on Mif (Rno)
- Mki67: marker via orthology, IEA based on Mki67 (Rno)
- Mllt3: marker via orthology, IEA based on Mllt3 (Rno)
- Mlxipl: marker via orthology, IEA based on Mlxipl (Rno)
- Mmp12: implicated via orthology, IEA based on MMP12 (Hsa)
- Mmp1a: implicated via orthology, IEA based on MMP1 (Hsa)
- Mmp1b: implicated via orthology, IEA based on MMP1 (Hsa)
- Mmp2: marker via orthology, IEA based on Mmp2 (Rno) | implicated via orthology, IEA based on Mmp2 (Rno)
- Mmp3: marker via orthology, IEA based on MMP3 (Hsa)
- Mmp9: implicated via orthology, IEA based on MMP9 (Hsa) | marker via orthology, IEA based on Mmp9 (Rno)
- mt-Atp6: implicated via orthology, IEA based on ATP6 (Sce)
- Mthfr: implicated via orthology, IEA based on MTHFR (Hsa)
- Mtor: implicated via orthology, IEA based on MTOR (Hsa), Mtor (Rno); IEA based on MTOR (Hsa)
- Mtrr (5-methyltetrahydrofolate-homocysteine methyltransferase reductase): implicated via orthology, IEA based on MTRR (Hsa)
- Myh9: implicated via orthology, IEA based on myh9a (Dre) | marker via orthology, IEA based on MYH9 (Hsa)
- Nat1: implicated via orthology, IEA based on NAT2 (Hsa)
- Nat2: implicated via orthology, IEA based on NAT2 (Hsa)
- Nat3: implicated via orthology, IEA based on NAT2 (Hsa)
- Ndufs3: marker via orthology, IEA based on Ndufs3 (Rno)
- Nfatc1: marker via orthology, IEA based on Nfatc1 (Rno)
- Nfe2l2: implicated via orthology, IEA based on Nfe2l2 (Rno)
- Nos1: implicated via orthology, IEA based on Nos1 (Rno)
- Nos2: marker via orthology, IEA based on Nos2 (Rno)
- Nos3: implicated via orthology, IEA based on NOS3 (Hsa) | marker via orthology, IEA based on Nos3 (Rno)
- Notch4: marker via orthology, IEA based on NOTCH4 (Hsa), Notch4 (Rno)
- Nox4 (NADPH oxidase 4): implicated via orthology, IEA based on Nox4 (Rno)
- Nphs1: marker via orthology, IEA based on Nphs1 (Rno) | implicated via orthology, IEA based on sns (Dme)
- Nppa: implicated via orthology, IEA based on NPPA (Hsa) | marker via orthology, IEA based on NPPA (Hsa), Nppa (Rno)
- Nppb: marker via orthology, IEA based on NPPB (Hsa)
- Nqo1: marker via orthology, IEA based on Nqo1 (Rno)
- Ntrk2: implicated via orthology, IEA based on Ntrk2 (Rno)
- Pals1: implicated via orthology, IEA based on sdt (Dme)
- Pax2: marker via orthology, IEA based on Pax2 (Rno)
- Pdgfa: marker via orthology, IEA based on PDGFA (Hsa)
- Pdgfb: marker via orthology, IEA based on PDGFB (Hsa)
- Pdgfra: marker via orthology, IEA based on PDGFRA (Hsa)
- Pdgfrb: marker via orthology, IEA based on PDGFRB (Hsa)
- Pecam1: marker via orthology, IEA based on PECAM1 (Hsa)
- Pgf: marker via orthology, IEA based on PGF (Hsa)
- Plat: marker via orthology, IEA based on PLAT (Hsa)
- Plau: marker via orthology, IEA based on PLAU (Hsa), Plau (Rno)
- Pon1: implicated via orthology, IEA based on PON1 (Hsa)
- Pon2: implicated via orthology, IEA based on PON2 (Hsa)
- Pparg: implicated via orthology, IEA based on Pparg (Rno)
- Ppargc1a: implicated via orthology, IEA based on PPARGC1A (Hsa)
- Ppp3ca: marker via orthology, IEA based on Ppp3ca (Rno)
- Prkcb (protein kinase C, beta): implicated via orthology, IEA based on Prkcb (Rno) | marker via orthology, IEA based on PRKCB (Hsa)
- Prmt1: marker via orthology, IEA based on Prmt1 (Rno)
- Pros1 (protein S (alpha)): marker via orthology, IEA based on PROS1 (Hsa), Pros1 (Rno) | implicated via orthology, IEA based on PROS1 (Hsa)
- Prss1: marker via orthology, IEA based on PRSS1 (Hsa), PRSS2 (Hsa)
- Prss1l: marker via orthology, IEA based on PRSS1 (Hsa), PRSS2 (Hsa)
- Prss2: marker via orthology, IEA based on PRSS1 (Hsa), PRSS2 (Hsa)
- Prss3: marker via orthology, IEA based on PRSS1 (Hsa), PRSS2 (Hsa)
- Prss3l: marker via orthology, IEA based on PRSS1 (Hsa), PRSS2 (Hsa)
- Pten: marker via orthology, IEA based on Pten (Rno)
- Ptgs2: implicated via orthology, IEA based on Ptgs2 (Rno)
- Pth: implicated via orthology, IEA based on PTH (Hsa)
- Rab5a: implicated via orthology, IEA based on Rab5 (Dme)
- Rab5b: implicated via orthology, IEA based on Rab5 (Dme)
- Rab5c: implicated via orthology, IEA based on Rab5 (Dme)
- Rac1: implicated via orthology, IEA based on Rac1 (Dme)
- Rac2: implicated via orthology, IEA based on Rac1 (Dme)
- Rac3: implicated via orthology, IEA based on Rac1 (Dme)
- Ramp2 (receptor (calcitonin) activity modifying protein 2): marker via orthology, IEA based on Ramp2 (Rno)
- Rap1a: marker via orthology, IEA based on Rap1a (Rno)
- Rbp4: marker via orthology, IEA based on RBP4 (Hsa)
- Relb: implicated via orthology, IEA based on Relb (Rno)
- Ren1: implicated via orthology, IEA based on REN (Hsa), Ren (Rno)
- Ren2: implicated via orthology, IEA based on REN (Hsa), Ren (Rno)
- Retn: marker via orthology, IEA based on RETN (Hsa)
- Rhoa: marker via orthology, IEA based on RHOA (Hsa)
- Robo1: implicated via orthology, IEA based on ROBO1 (Hsa)
- Runx2 (runt related transcription factor 2): marker via orthology, IEA based on Runx2 (Rno)
- Ryr1: marker via orthology, IEA based on Ryr1 (Rno)
- S100a1: marker via orthology, IEA based on S100a1 (Rno)
- S100b: marker via orthology, IEA based on S100b (Rno)
- Selp: marker via orthology, IEA based on SELP (Hsa); IEA based on Selp (Rno)
- Serpinb7: implicated via orthology, IEA based on SERPINB7 (Hsa)
- Serpine1: implicated via orthology, IEA based on Serpine1 (Rno) | marker via orthology, IEA based on SERPINE1 (Hsa), Serpine1 (Rno)
- Serpinf1 (serine (or cysteine) peptidase inhibitor, clade F, member 1): marker via orthology, IEA based on SERPINF1 (Hsa), Serpinf1 (Rno) | implicated via orthology, IEA based on SERPINF1 (Hsa)
- Slc2a1: marker via orthology, IEA based on Slc2a1 (Rno) | implicated via orthology, IEA based on SLC2A1 (Hsa)
- Smad6: marker via orthology, IEA based on Smad6 (Rno)
- Socs1: implicated via orthology, IEA based on Socs1 (Rno)
- Sod1: implicated via orthology, IEA based on SOD1 (Hsa)
- Sod2: implicated via orthology, IEA based on SOD2 (Hsa)
- Sparc: marker via orthology, IEA based on Sparc (Rno)
- Spp1: implicated via orthology, IEA based on Spp1 (Rno)
- Srebf1: implicated via orthology, IEA based on SREBF1 (Hsa) | marker via orthology, IEA based on Srebf1 (Rno)
- Srebf2: marker via orthology, IEA based on Srebf2 (Rno)
- Stat3: implicated via orthology, IEA based on Stat3 (Rno)
- Stom: implicated via orthology, IEA based on Mec2 (Dme)
- Tcf7l2: implicated via orthology, IEA based on TCF7L2 (Hsa)
- Tgfb1: marker via orthology, IEA based on Tgfb1 (Rno)
- Tgfbi: marker via orthology, IEA based on Tgfbi (Rno)
- Tgfbr1: marker via orthology, IEA based on Tgfbr1 (Rno)
- Tgfbr2: marker via orthology, IEA based on Tgfbr2 (Rno)
- Tgif1: marker via orthology, IEA based on Tgif1 (Rno)
- Timd2: marker via orthology, IEA based on HAVCR1 (Hsa)
- Timd5: marker via orthology, IEA based on HAVCR1 (Hsa)
- Timd6: marker via orthology, IEA based on HAVCR1 (Hsa)
- Timp2 (tissue inhibitor of metalloproteinase 2): marker via orthology, IEA based on Timp2 (Rno)
- Timp3: implicated via orthology, IEA based on TIMP3 (Hsa)
- Tlr2: marker via orthology, IEA based on Tlr2 (Rno)
- Tnf: marker via orthology, IEA based on TNF (Hsa), Tnf (Rno)
- Tnfrsf10b: marker via orthology, IEA based on TNFRSF10A (Hsa)
- Tnfrsf11b: marker via orthology, IEA based on TNFRSF11B (Hsa)
- Tnfrsf1a: marker via orthology, IEA based on TNFRSF1A (Hsa)
- Tnfrsf1b: marker via orthology, IEA based on TNFRSF1B (Hsa)
- Tnfsf10: marker via orthology, IEA based on TNFSF10 (Hsa)
- Top2a: marker via orthology, IEA based on TOP2A (Hsa)
- Trem1 (triggering receptor expressed on myeloid cells 1): marker via orthology, IEA based on TREM1 (Hsa), Trem1 (Rno)
- Trf: implicated via orthology, IEA based on Tf (Rno)
- Trip10: implicated via orthology, IEA based on Trip10 (Rno)
- Trp53: marker via orthology, IEA based on Tp53 (Rno)
- Trpa1: implicated via orthology, IEA based on TRPA1 (Hsa)
- Trpc1: marker via orthology, IEA based on Trpc1 (Rno)
- Trpc6: implicated via orthology, IEA based on Trpc6 (Rno)
- Try10: marker via orthology, IEA based on PRSS1 (Hsa), PRSS2 (Hsa)
- Try4: marker via orthology, IEA based on PRSS1 (Hsa), PRSS2 (Hsa)
- Try5: marker via orthology, IEA based on PRSS1 (Hsa), PRSS2 (Hsa)
- Uba52: marker via orthology, IEA based on UBA52 (Hsa)
- Ucp1 (uncoupling protein 1 (mitochondrial, proton carrier)): implicated via orthology, IEA based on UCP1 (Hsa)
- Umod: implicated, TAS (Umod<Urehd1>) PMID:23748428; TAS (Umod<urehr4>) PMID:19692485; TAS (Umod<em1Duf>) PMID:28990932; 1 more
- Uts2: marker via orthology, IEA based on UTS2 (Hsa), Uts2 (Rno); IEA based on UTS2 (Hsa)
- Uts2r: marker via orthology, IEA based on UTS2R (Hsa), Uts2r (Rno)
- Vangl2: marker via orthology, IEA based on VANGL2 (Hsa)
- Vcam1: marker via orthology, IEA based on VCAM1 (Hsa), Vcam1 (Rno)
- Vdr: marker via orthology, IEA based on Vdr (Rno)
- Vegfa: marker via orthology, IEA based on VEGFA (Hsa)
- Vhl: marker via orthology, IEA based on Vhl (Rno)
- Vps33b: implicated via orthology, IEA based on VPS33B (Hsa)
- Vtn: marker via orthology, IEA based on Vtn (Rno)
- Vwf: marker via orthology, IEA based on VWF (Hsa)
- Wnt4: implicated via orthology, IEA based on WNT4 (Hsa)
- Xdh: implicated via orthology, IEA based on Xdh (Rno)
- Xylt1: implicated via orthology, IEA based on XYLT1 (Hsa) | marker via orthology, IEA based on Xylt1 (Rno)
- Zmym2: implicated via orthology, IEA based on ZMYM2 (Hsa)

Identifier: DOID:557
Synonyms: impaired renal function disease; kidney diseases; KIDNEY DISORDER; KIDNEY DYSFUNCTION; nephropathy; renal disease
Parent terms: is a urinary system disease
Child terms with annotated genes: polyomavirus-associated nephropathy (2); renal fibrosis (107); autosomal dominant tubulointerstitial kidney disease (7); glycogen storage disease X (1); obstructive nephropathy (3); renal hypoplasia (2); congenital anomalies of the kidney and urinary tract (11); multinucleated neurons, anhydramnios, renal dysplasia, cerebellar hypoplasia and hydranencephaly (1); kidney cortex disease (1); hypophosphatemic nephrolithiasis/osteoporosis (5); immunoglobulin light chain amyloidosis (4); autoimmune interstitial lung, joint, and kidney disease (2); neurodevelopmental disorder with microcephaly, cataracts, and renal abnormalities (1); Joubert syndrome 5 (1); Joubert syndrome 6 (1); Joubert syndrome 9 (1); renal hypertension (79); kidney failure (427); nephritis (286); hydronephrosis (12); Hantavirus hemorrhagic fever with renal syndrome (11); nephrosclerosis (6); granulomatosis with polyangiitis (9); nephrogenic diabetes insipidus (11); secondary hyperparathyroidism of renal origin (1); nephrocalcinosis (9); renal osteodystrophy (1); renal agenesis (5); renal artery disease (5); pyelitis (16); renal artery obstruction (3); cystic kidney disease (153); anuria (1); renal tubular transport disease (89); proteinuria (241); nephrolithiasis (40); Glomerular Diseases (249); Kidney Neoplasms (287); Hyperoxaluria (3); Zellweger syndrome (19); diabetes insipidus (24); renal tuberculosis (1); Goodpasture syndrome (42)
